PD168836
Homo sapiens, Probes & Drugs

Targets (4):
- FGFR1 (fibroblast growth factor receptor 1): covalent; biochemical pActivity 8.82
- FGFR3 (fibroblast growth factor receptor 3): biochemical pActivity 7.32
- FGFR4 (fibroblast growth factor receptor 4): biochemical pActivity 7.64
- FGFR2 (fibroblast growth factor receptor 2): biochemical pActivity 8.82
